# angioedema

Organism: Homo sapiens
Source: Harmonizome dataset GWASdb SNP-Disease Associations
Set type: disease
Association: gene-disease associations by manual GWAS curation
Measurement: genetic association by data aggregation from genome-wide association and other genetic association studies

condition similar to urticarai but with swelling occuring in a lower layer of the dermis as well as in the subcutis (Experimental Factor Ontology, EFO_0005532)

Genes (23):
- CRACR2A (calcium release activated channel regulator 2A)
- NREP (neuronal regeneration related protein)
- ALDH1A1 (aldehyde dehydrogenase 1 family member A1)
- LMO1 (LIM domain only 1)
- TMEM100 (transmembrane protein 100)
- CPNE4 (copine 4)
- ETV6 (ETS variant transcription factor 6)
- PRKCQ (protein kinase C theta)
- ACCSL (1-aminocyclopropane-1-carboxylate synthase homolog (inactive) like)
- ORC5 (origin recognition complex subunit 5)
- IVD (isovaleryl-CoA dehydrogenase)
- SEMA5B (semaphorin 5B)
- DACH1 (dachshund family transcription factor 1)
- BEND6 (BEN domain containing 6)
- RELN (reelin)
- GALNT18 (polypeptide N-acetylgalactosaminyltransferase 18)
- OPCML (opioid binding protein/cell adhesion molecule like)
- PLXNC1 (plexin C1)
- RAD52 (RAD52 DNA repair protein)
- GTF2A1 (general transcription factor IIA subunit 1)
- MPDZ (multiple PDZ domain crumbs cell polarity complex component)
- GRXCR1 (glutaredoxin and cysteine rich domain containing 1)
- MTHFD1L (methylenetetrahydrofolate dehydrogenase (NADP+ dependent) 1 like)

Link: http://jjwanglab.org/gwasdb/gwasdb2/gwasdb2/go_trait/DOID:1558
